Organism: Homo sapiens
Source: Harmonizome dataset HMDB Metabolites of Enzymes
Set type: metabolite
Association: protein-metabolite associations by manual literature curation
Measurement: association by literature curation

Genes (34):
MOGAT1 CPT1A LIPA CEL APOA1 LPL APOA4 MTTP APOC3 CETP CPT1B APOB CES1 CD36 APOE DGAT2 MGLL LIPC MOGAT2 LIPG LIPF SLC27A1 PNPLA4 CPT2 PNLIPRP2
DGAT1 LIPE PNPLA3 MOGAT3 PNLIP P4HB PLB1 PNLIPRP1 APOA5

Gene set: TG(20:0/22:6(4Z,7Z,10Z,13Z,16Z,19Z)/22:6(4Z,7Z,10Z,13Z,16Z,19Z))
Link: http://www.hmdb.ca/metabolites/HMDB46229
